Organism: Homo sapiens
Source: Enrichr library Rare Diseases AutoRIF Gene Lists
Set type: genes associated with a disease
Resource: https://amp.pharm.mssm.edu/geneshot/

Genes (84):
- ABCA12 (ATP binding cassette subfamily A member 12)
- ABHD5 (abhydrolase domain containing 5, lysophosphatidic acid acyltransferase)
- ALDH3A2 (aldehyde dehydrogenase 3 family member A2)
- ALOX12 (arachidonate 12-lipoxygenase, 12S type)
- ALOX12B (arachidonate 12-lipoxygenase, 12R type)
- ALOXE3 (arachidonate epidermal lipoxygenase 3)
- ARC (activity regulated cytoskeleton associated protein)
- ATG12 (autophagy related 12)
- ATG7 (autophagy related 7)
- CAPN1 (calpain 1)
- CBS (cystathionine beta-synthase)
- CCL20 (C-C motif chemokine ligand 20)
- CERS3 (ceramide synthase 3)
- CHUK (component of inhibitor of nuclear factor kappa B kinase complex)
- CLDN1 (claudin 1)
- COL7A1 (collagen type VII alpha 1 chain)
- CST6 (cystatin E/M)
- CXCL1 (C-X-C motif chemokine ligand 1)
- CYP1B1 (cytochrome P450 family 1 subfamily B member 1)
- CYP26A1 (cytochrome P450 family 26 subfamily A member 1)
- CYP4F2 (cytochrome P450 family 4 subfamily F member 2)
- CYP4F22 (cytochrome P450 family 4 subfamily F member 22)
- DEFB4A (defensin beta 4A)
- DGAT2 (diacylglycerol O-acyltransferase 2)
- EBP (EBP cholestenol delta-isomerase)
- ERCC5 (ERCC excision repair 5, endonuclease)
- FERMT1 (FERM domain containing kindlin 1)
- FLG (filaggrin)
- GJB2 (gap junction protein beta 2)
- GJB3 (gap junction protein beta 3)
- GPI (glucose-6-phosphate isomerase)
- HP (haptoglobin)
- HSPB1 (heat shock protein family B (small) member 1)
- IGF1 (insulin like growth factor 1)
- IGFBP3 (insulin like growth factor binding protein 3)
- IKBKB (inhibitor of nuclear factor kappa B kinase subunit beta)
- IKBKE (inhibitor of nuclear factor kappa B kinase subunit epsilon)
- IL17C (interleukin 17C)
- IL36G (interleukin 36 gamma)
- ITCH (itchy E3 ubiquitin protein ligase)
- KLK5 (kallikrein related peptidase 5)
- KLK7 (kallikrein related peptidase 7)
- KRT10 (keratin 10)
- KRT14 (keratin 14)
- KRT2 (keratin 2)
- KRT4 (keratin 4)
- LARS1 (leucyl-tRNA synthetase 1)
- LAT (linker for activation of T cells)
- LIPN (lipase family member N)
- LOX (lysyl oxidase)
- MAL (mal, T cell differentiation protein (MAL blood group))
- MAP1LC3A (microtubule associated protein 1 light chain 3 alpha)
- MBD3 (methyl-CpG binding domain protein 3)
- MDM2 (MDM2 proto-oncogene)
- MYOC (myocilin)
- NIPAL4 (NIPA like domain containing 4)
- NTF4 (neurotrophin 4)
- PI3 (peptidase inhibitor 3)
- PIGG (phosphatidylinositol glycan anchor biosynthesis class G (EMM blood group))
- PLCB3 (phospholipase C beta 3)
- PLIN2 (perilipin 2)
- PNPLA1 (patatin like domain 1, omega-hydroxyceramide transacylase)
- PNPLA2 (patatin like domain 2, triacylglycerol lipase)
- POLE (DNA polymerase epsilon, catalytic subunit)
- PPHLN1 (periphilin 1)
- PPOX (protoporphyrinogen oxidase)
- PSD (pleckstrin and Sec7 domain containing)
- PTGS2 (prostaglandin-endoperoxide synthase 2)
- RELA (RELA proto-oncogene, NF-kB subunit)
- SBDS (SBDS ribosome maturation factor)
- SDR9C7 (short chain dehydrogenase/reductase family 9C member 7)
- SGPL1 (sphingosine-1-phosphate lyase 1)
- SLC27A4 (solute carrier family 27 member 4)
- SNAP29 (synaptosome associated protein 29)
- SP1 (Sp1 transcription factor)
- SPINK5 (serine peptidase inhibitor Kazal type 5)
- SQSTM1 (sequestosome 1)
- STS (steroid sulfatase)
- TG (thyroglobulin)
- TGM1 (transglutaminase 1)
- TGM3 (transglutaminase 3)
- TNF (tumor necrosis factor)
- VPS33B (VPS33B late endosome and lysosome associated)
- WDR36 (WD repeat domain 36)

Gene set: Ichthyosis lamellar 3
